# SG_yqfG iModulon

Organism: Escherichia coli K-12 MG1655
Source: iModulonDB, dataset precise815
Method: independent component analysis of an RNA expression compendium
Expression variance explained: 0.03%

Member genes:
- yqfG (b4684): uncharacterized protein YqfG

Category: Unknown
